# sebaceous gland neoplasm

Organism: Homo sapiens
Source: Rat Genome Database disease ontology annotations
Evidence codes: EXP inferred from experiment; IEP expression pattern

New abnormal growth of tissue in the SEBACEOUS GLANDS.

Genes annotated directly (2):
- LEF1 (lymphoid enhancer binding factor 1): EXP from CTD PMID:16565724
- CDKN1A (cyclin dependent kinase inhibitor 1A): IEP PMID:12354803

Further genes annotated to more specific terms (3):
FHIT, MLH1, MSH2

Identifier: DOID:5759
Synonyms: sebaceous gland neoplasms; sebaceous neoplasm
Parent terms: is a skin benign neoplasm; is a sebaceous gland disease
Child terms with annotated genes: Muir-Torre syndrome (3)
